GO term: (3S)-3-hydroxyacyl-CoA dehydrogenase (NAD+) activity
Species: Danio rerio
Database: Gene Ontology annotations
Description: Catalysis of the reaction: a (3S)-3-hydroxyacyl-CoA + NAD+ = a 3-oxoacyl-CoA + NADH + H+.
Identifier: GO:0003857
Parent terms: is a oxidoreductase activity, acting on the CH-OH group of donors, NAD or NADP as acceptor
Child terms with annotated genes: long-chain (3S)-3-hydroxyacyl-CoA dehydrogenase (NAD+) activity (1)
Aspect: molecular function
Evidence codes: IBA biological aspect of ancestor; IEA electronic annotation; ISS sequence or structural similarity

Genes annotated directly (1):
- ehhadh (enoyl-CoA hydratase and 3-hydroxyacyl CoA dehydrogenase): enables, IEA; ISS; IBA
